Organism: Homo sapiens
Source: Probes & Drugs

Targets (5):
- CSNK2A1 (casein kinase 2 alpha 1): inhibitor; biochemical pActivity 6.54
- CSNK2A2 (casein kinase 2 alpha 2): inhibitor; biochemical pActivity 6.69
- CSNK2A3 (casein kinase 2 alpha 3): inhibitor; biochemical pActivity 6.54
- DYRK1A (dual specificity tyrosine phosphorylation regulated kinase 1A): inhibitor; biochemical pActivity 5.71
- ILK (integrin linked kinase): inhibitor; biochemical pActivity 5.82

Compound: RO4493940-000
